negative regulation of protein targeting to membrane
Bos taurus, Gene Ontology annotations

Any process that decreases the frequency, rate or extent of the process of directing proteins towards a membrane, usually using signals contained within the protein.

Identifier: GO:0090315
Parent terms: is a negative regulation of cellular process; is a regulation of protein targeting to membrane; is a negative regulation of establishment of protein localization
Regulates: negatively regulates protein targeting to membrane
Aspect: biological process
Evidence codes: IEA electronic annotation; IMP mutant phenotype; ISS sequence or structural similarity

Genes annotated directly (4):
- DMTN (dematin actin binding protein): involved in, ISS; IEA
- GDI1 (GDP dissociation inhibitor 1): involved in, IMP PMID:8609986
- INPP5K (inositol polyphosphate-5-phosphatase K): involved in, IEA
- ITGB1BP1 (integrin subunit beta 1 binding protein 1): involved in, ISS
